Compound: acarbose
Species: Homo sapiens
Database: Probes & Drugs

Targets (15):
- PTGS1 (prostaglandin-endoperoxide synthase 1): biochemical pActivity 4.61
- AMY1A (amylase alpha 1A): biochemical pActivity 5.48
- PDE4A (phosphodiesterase 4A): biochemical pActivity 5.29
- CNR1 (cannabinoid receptor 1): cellular pActivity 4.52
- MGAM2 (maltase-glucoamylase 2 (putative)): biochemical pActivity 4.97; cellular pActivity 4.95
- MAL32: biochemical pActivity 4.66
- PDE3A (phosphodiesterase 3A): biochemical pActivity 4.75
- TMEM201 (transmembrane protein 201): biochemical pActivity 4.42
- GAA (alpha glucosidase): biochemical pActivity 5.2; cellular pActivity 5.3
- MAL62: biochemical pActivity 4.66
- PDGFB (platelet derived growth factor subunit B): biochemical pActivity 5.64
- AMY2: inhibitor; biochemical pActivity 4.49; drug target
- MGAM (maltase-glucoamylase): biochemical pActivity 4.58
- SI (sucrase-isomaltase): biochemical pActivity 4.97; cellular pActivity 4.95
- MAL12: biochemical pActivity 4.66
